Organism: Homo sapiens
Source: miEAA, NPInter mature

microRNAs (15):
hsa-miR-148a-3p hsa-miR-205-5p hsa-miR-494-3p hsa-miR-370-3p hsa-miR-17-3p hsa-miR-145-3p hsa-miR-590-3p hsa-miR-1976 hsa-miR-517-5p hsa-miR-376c-3p hsa-miR-129-5p hsa-miR-135b-5p hsa-miR-877-3p hsa-miR-5195-3p hsa-miR-21-3p

microRNA set: IPO11
